# ZMAT5 human tf ARCHS4 coexpression

Organism: Homo sapiens
Source: Enrichr library ARCHS4 TFs Coexp
Set type: genes whose expression correlates most with the named gene across public RNA-seq samples
Resource: http://amp.pharm.mssm.edu/archs4

Genes (299):
ABCB9, ABHD14A, AC004824.1, AC004824.2, AC005086.3, AC005176.2, AC110926.4, AC156455.2, ADPRS, AFMID, AKIP1, AL353898.1, AL365202.1, ALG14, ANAPC11, ANAPC15, ANKLE1, ANKRD54, ANKRD62, AP005901.1, AP006285.1, AP006285.2, AP4S1, AP5S1, APBA3,
ARGFX, ARHGAP22, ARL17B, ASAH2B, ATP1A4, ATP5ME, ATP5PO, ATP6V0B, ATP6V1F, ATPAF2, BCAS4, BCO2, BNIP3P28, BUD31, C12orf43, C1orf167, C2orf68, C2orf81, C2orf92, C4orf36, CABP4, CATSPER2, CCDC12, CCDC122, CCDC159,
CCDC167, CENPM, CEP89, CFAP418, CFAP74, CFAP97D1, CHMP4A, CHRNA7, CHURC1-FNTB, CIAO2B, CLN3, CLPP, COA3, COMMD4, COQ5, COQ6, CPT1C, CRELD2, CRIPT, CSTPP1, CTC-281F24.3, CTC-543D15.1, CTD-2521M24.4, CTD-2542C24.2, CTD-3105H18.18,
CYP20A1, CYP3A43, DCTN3, DECR2, DIABLO, DOCK8-AS1, EFCAB12, EMC4, EML2, F2RL3, FAM76A, FAR2P3, FLYWCH2, FOXL2NB, FRMD8P1, GABARAP, GEMIN6, GINS3, GPR148, GSTT1, GSTZ1, GTF2H5, GTF2IP7, GTF2IRD2, GYG2P1,
H3-3B, HCAR1, HINT2, HSD17B10, HYKK, IAH1, IFI27L2, IFT22, INSL6, ISCA2, IZUMO2, KB-1980E6.2, KIR3DX1, KLC3, LAMTOR2, LAMTOR4, LDHAL6CP, LGSN, LINC02210, LRRC36, LRRC74BNL, LSM7, LYRM4, MAP1LC3B2, MED10,
METTL21A, MGC2752, MICOS13, MKKS, MOGAT3, MOK, MORN3, MPLKIP, MPV17, MRI1, MRLN, MRPL40, MRPL43, MRPL53, MRPL55, MRPL57, MRPS11, MRPS24, MTND4P30, NAA38, NBDY, NCAM2, NDUFA11, NDUFA13, NDUFA2,
NDUFAF3, NDUFB11, NDUFB2, NDUFB7, NDUFB8, NDUFC1, NDUFS8, NHP2, NME6, NPFFR1, NUBP2, NUDT6, NUGGC, OLA1P3, OPHN1, OR7D2, OTUD6A, PCDH11Y, PCDHA9, PDE11A, PDE6D, PET100, PFDN1, PHPT1, PHYHD1,
PIGP, PIN1, PKD1L2, PLA2G4C, PLEKHD1, PODNL1, POLR2E, POLR2F, POLR2G, POLR2J, POLR2L, POMK, POP4, POP7, PRR3, PRXL2C, PSMB6, PSMD9, PSMG3, PSMG4, PTCD1, PTS, RABAC1, RGS9, RNASEK,
ROMO1, RP1-296G17.3, RP1-76C18.1, RP11-104G3.7, RP11-1134I14.2, RP11-159F24.2, RP11-15G8.1, RP11-181C21.4, RP11-286N22.8, RP11-294O2.1, RP11-307A17.2, RP11-333E13.4, RP11-435I10.4, RP11-44F14.1, RP11-500M8.7, RP11-570L14.1, RP11-577H5.5, RP11-586D19.1, RP11-80H18.3, RPL15P20, RPL3P2, RPUSD3, SAP18, SCAND1, SCNM1,
SDHAF4, SELENOH, SERF1A, SERF1B, SERTAD1, SF3B5, SLC25A34, SLC30A2, SLC36A2, SMIM11B, SMIM26, SMIM7, SNAPIN, SNRNP35, SNU13, SPC24, SPCS1, SRARP, SRP14, STRA13, SYNJ2BP-COX16, TAF8, TATDN3, TEN1, TIMM10,
TIMM17B, TIPIN, TMEM11, TMEM134, TMEM192, TMEM213, TMEM68, TOR1AIP2, TPI1, TRAPPC2B, TRIM73, TRMT10B, TSLIG3C, TSPAN10, TVP23C, UQCC5, UQCR11, UQCRFS1P1, UQCRHL, USE1, UXT, VMAC, VRK3, WASHC2EP, WDR83OS,
XKR5, YWHAQP5, ZBTB8B, ZCWPW2, ZDHHC15, ZDHHC24, ZIM3, ZNF230, ZNF333, ZNF486, ZNF556, ZNF576, ZNF665, ZNF675, ZNF7, ZNF713, ZNF737, ZNF771, ZNF774, ZNF843, ZNF969P, ZNHIT1, ZNHIT3, ZSCAN5A
